Gene list: Congenital hypoplasia of penis
Species: Homo sapiens
Database: Enrichr library DisGeNET
Set type: genes associated with a disease
Resource: https://www.disgenet.org

Genes (284):
ABCA4 ACTB AGBL5 AHI1 ALX4 AMH ANK1 ANOS1 AR ARCN1 ARHGEF18 ARL2BP ARL6 ARNT2 ARX ATRX AXL B3GALNT2 B4GAT1 BBIP1 BBS1 BBS10 BBS12 BBS2 BBS4
BBS5 BBS7 BBS9 BEST1 BRD2 BUB1B C2CD3 CA4 CCDC141 CDC45 CDC6 CDH11 CDHR1 CDKN1C CDON CEP290 CEP41 CERKL CFAP418 CHD4 CHD7 CILK1 CLRN1 CNGA1 CNGB1
COL4A1 COLEC10 CRB1 CRPPA CRX CUL4B CYB5A CYP17A1 DAG1 DCAF17 DCX DHCR7 DHDDS DHODH DIS3L2 DMRT3 DUSP6 DVL1 DVL3 DYNC2H1 DYNC2I1 DYNC2I2 EBF3 ECE1 EHMT1
EIF2S3 ERCC2 ERCC6 ERCC8 EXT2 EYS FAM111A FAM161A FAT4 FEZF1 FGF17 FGF8 FGFR1 FIG4 FKRP FKTN FLRT3 FRAS1 FREM2 FSCN2 FZD2 GATA4 GHR GLI2 GLI3
GNRH1 GNRHR GPR161 GRIP1 GUCA1B HCCS HDAC8 HERC2 HESX1 HGSNAT HOXA13 HS6ST1 HSD3B2 IDH3B IFT140 IFT172 IFT27 IFT80 IL17RD IMPDH1 IMPG2 INPP5E ISL1 KAT6B KATNIP
KDM5C KDM6A KIAA0586 KISS1 KISS1R KIZ KLHL15 KLHL7 KMT2A KMT2D LARGE1 LAS1L LEP LHB LHX4 LRAT LZTFL1 MAGEL2 MAK MAMLD1 MAP3K1 MCTP2 MERTK MKKS MKRN3
MKRN3-AS1 MKS1 MSH4 NDN NEK2 NIPBL NPAP1 NPHP1 NR0B1 NR2E3 NR5A1 NRL NSMF NXN OFD1 OPHN1 ORC1 ORC6 OTX2 PCARE PDE6A PDE6B PDE6G PHF21A PHF6
PIEZO2 PIGA PNPLA6 POLR3B POMGNT1 POMGNT2 POMK POMT1 POMT2 POR PRCD PROK2 PROKR2 PROM1 PRPF3 PRPF31 PRPF4 PRPF6 PRPF8 PRPH2 PRRX1 PTPN11 PWAR1 PWRN1 RAB18
RAB3GAP1 RAB3GAP2 RAD21 RBP3 RDH12 REEP6 RGR RHO RLBP1 RNF113A RNU4ATAC ROBO1 ROM1 ROR2 RP1 RP2 RP9 RPE65 RPGR RXYLT1 SAG SC5D SCAPER SDCCAG8 SEMA3A
SEMA3E SEMA4A SETBP1 SETD5 SIN3A SIX6 SLC7A14 SMC1A SMC3 SMCHD1 SNHG14 SNORD115-1 SNORD116-1 SNRNP200 SNRPN SOX10 SOX2 SOX3 SOX9 SPATA7 SPRY4 SRA1 SRD5A2 SRY STT3A
STT3B TAC3 TACR3 TAPT1 TBC1D20 TBCE TBX3 TCF4 TOE1 TOPORS TP63 TRIM32 TSPYL1 TTC8 TUB TULP1 TWIST2 UBA1 UBE2A UBR1 USH2A VAC14 VAMP7 WDPCP WDR11
WDR35 WNT5A WT1 WWOX XRCC4 ZBTB16 ZFPM2 ZNF408 ZNF513
